# protein co-translational transfer of dolichol-linked oligosaccharide

Organism: Macaca mulatta
Source: Gene Ontology annotations
Aspect: biological process
Evidence codes: IEA electronic annotation

A N-linked protein glycosylation process in which the preassembled dolichol-linked oligosaccharide precursor is transfered post-translationally to an asparagine residue within the motif Asn-X-Ser/Thr of the target protein. This is mediated by the OSTA complex.

Genes annotated directly (2):
- STT3A (STT3 oligosaccharyltransferase complex catalytic subunit A): involved in, IEA
- STT3B (STT3 oligosaccharyltransferase complex catalytic subunit B): involved in, IEA

Identifier: GO:0180058
Synonyms: protein cotranslational transfer of dolichol-linked oligosaccharide; protein N-linked glycosylation via asparagine, co-translational; protein N-linked glycosylation via asparagine, cotranslational
Parent terms: is a glycoprotein biosynthetic process; part of protein N-linked glycosylation
